Phenotype: Unilateral external ear deformity
Species: Homo sapiens
Database: Human Phenotype Ontology gene annotations
Identifier: HP:0008605
Synonyms: Deformed external ear on one side
Parent terms: is a Abnormal pinna morphology

Genes with this phenotype in their diseases (1):
- SF3B2 (splicing factor 3b subunit 2): craniofacial microsomia 1 (OMIM:164210)
